# brain renin-angiotensin system (GO:0002035)

Organism: Mus musculus
Source: miEAA, GO Annotations indirect mature

microRNAs (1):
- mmu-miR-3065-5p
